# Gray platelet syndrome ORPHA:721

Organism: Homo sapiens
Source: Enrichr library Orphanet Augmented 2021
Set type: genes associated with a disease
Resource: http://www.orphadata.org/

Genes (101):
- SLC12A9 (solute carrier family 12 member 9)
- FAM157A (family with sequence similarity 157 member A)
- NDOR1 (NADPH dependent diflavin oxidoreductase 1)
- AP1G2 (adaptor related protein complex 1 subunit gamma 2)
- MED25 (mediator complex subunit 25)
- CORO7 (coronin 7)
- HDAC10 (histone deacetylase 10)
- ANO9 (anoctamin 9)
- GRK2 (G protein-coupled receptor kinase 2)
- ZBTB7B (zinc finger and BTB domain containing 7B)
- SHKBP1 (SH3KBP1 binding protein 1)
- TRABD (TraB domain containing)
- RNPEPL1 (arginyl aminopeptidase like 1)
- R3HDM4 (R3H domain containing 4)
- SAP25 (Sin3A associated protein 25)
- RNF166 (ring finger protein 166)
- LRCH4 (leucine rich repeats and calponin homology domain containing 4)
- SYTL1 (synaptotagmin like 1)
- ARRDC1 (arrestin domain containing 1)
- CRTC2 (CREB regulated transcription coactivator 2)
- NADK (NAD kinase)
- RGS14 (regulator of G protein signaling 14)
- SH3BP1 (SH3 domain binding protein 1)
- CAPN15 (calpain 15)
- PPP6R1 (protein phosphatase 6 regulatory subunit 1)
- DEF6 (DEF6 guanine nucleotide exchange factor)
- GGA3 (golgi associated, gamma adaptin ear containing, ARF binding protein 3)
- ARHGEF1 (Rho guanine nucleotide exchange factor 1)
- APOBR (apolipoprotein B receptor)
- ARHGAP4 (Rho GTPase activating protein 4)
- AXIN1 (axin 1)
- DENND1C (DENN domain containing 1C)
- ATG2A (autophagy related 2A)
- ELMO3 (engulfment and cell motility 3)
- LPAR2 (lysophosphatidic acid receptor 2)
- PRKCD (protein kinase C delta)
- RHBDF2 (rhomboid 5 homolog 2)
- FAM193B (family with sequence similarity 193 member B)
- SIPA1 (signal-induced proliferation-associated 1)
- TRAPPC14 (trafficking protein particle complex subunit 14)
- FBRS (fibrosin)
- TMC6 (transmembrane channel like 6)
- UNC13D (unc-13 homolog D)
- DTX2 (deltex E3 ubiquitin ligase 2)
- VASP (vasodilator stimulated phosphoprotein)
- RNF31 (ring finger protein 31)
- CLASRP (CLK4 associating serine/arginine rich protein)
- FGD3 (FYVE, RhoGEF and PH domain containing 3)
- RNF44 (ring finger protein 44)
- MMP25 (matrix metallopeptidase 25)
- GMIP (GEM interacting protein)
- DCAF15 (DDB1 and CUL4 associated factor 15)
- MKNK2 (MAPK interacting serine/threonine kinase 2)
- CYBC1 (cytochrome b-245 chaperone 1)
- PRMT2IP (PRMT2 interacting protein)
- ABCA7 (ATP binding cassette subfamily A member 7)
- WAS (WASP actin nucleation promoting factor)
- CSK (C-terminal Src kinase)
- DGKZ (diacylglycerol kinase zeta)
- AC093162
- MAN2B1 (mannosidase alpha class 2B member 1)
- RPS6KA1 (ribosomal protein S6 kinase A1)
- TEPSIN (TEPSIN adaptor related protein complex 4 accessory protein)
- MBD6 (methyl-CpG binding domain protein 6)
- EHBP1L1 (EH domain binding protein 1 like 1)
- ZC3H3 (zinc finger CCCH-type containing 3)
- SIRT7 (sirtuin 7)
- MARK2 (microtubule affinity regulating kinase 2)
- ATG16L2 (autophagy related 16 like 2)
- AGER (advanced glycosylation end-product specific receptor)
- LTB4R (leukotriene B4 receptor)
- GRK6 (G protein-coupled receptor kinase 6)
- EML3 (EMAP like 3)
- ARHGAP45 (Rho GTPase activating protein 45)
- PTPN6 (protein tyrosine phosphatase non-receptor type 6)
- GAK (cyclin G associated kinase)
- NFKB2 (nuclear factor kappa B subunit 2)
- ARAP1 (ArfGAP with RhoGAP domain, ankyrin repeat and PH domain 1)
- ANKRD13D (ankyrin repeat domain 13D)
- CCDC88B (coiled-coil and HOOK domain protein 88B)
- ATP2A3 (ATPase sarcoplasmic/endoplasmic reticulum Ca2+ transporting 3)
- UNC93B1 (unc-93B1 regulator of TLR signaling)
- ZNF276 (zinc finger protein 276)
- STXBP2 (syntaxin binding protein 2)
- NBEAL2 (neurobeachin like 2)
- TYK2 (tyrosine kinase 2)
- DNM2 (dynamin 2)
- TMC8 (transmembrane channel like 8)
- PSD4 (pleckstrin and Sec7 domain containing 4)
- ADAM8 (ADAM metallopeptidase domain 8)
- CCDC88C (coiled-coil and HOOK domain protein 88C)
- DIAPH1 (diaphanous related formin 1)
- ARHGAP27 (Rho GTPase activating protein 27)
- ZNF335 (zinc finger protein 335)
- PGGHG (protein-glucosylgalactosylhydroxylysine glucosidase)
- PRKD2 (protein kinase D2)
- MAP3K11 (mitogen-activated protein kinase kinase kinase 11)
- FMNL1 (formin like 1)
- SBNO2 (strawberry notch homolog 2)
- TCIRG1 (T cell immune regulator 1, ATPase H+ transporting V0 subunit a3)
- DENND4B (DENN domain containing 4B)
